Ctenomys goodfellowi: curated Gene Ontology annotations
Source: UniProt-GOA
Evidence codes: ISS sequence or structural similarity

mitochondrial inner membrane (cellular component, GO:0005743)
- MT-CYB (Cytochrome b): located in, ISS
